Organism: Danio rerio
Source: ZFIN single-gene phenotypes, by affected structure or process
Aspect: biological process

Genes whose perturbation gives this phenotype (1):
- kcnh6a (potassium voltage-gated channel subfamily H member 6a): (process quality) kcnh6a<tb218/tb218> ZDB-PUB-110503-6

Phenotype: regulation of ventricular cardiac muscle cell membrane repolarization
Any process that modulates the establishment or extent of a membrane potential in the polarizing direction towards the resting potential in a ventricular cardiomyocyte.
Identifier: GO:0060307
Synonyms: regulation of ventricular cardiac muscle cell repolarization; regulation of ventricular cardiomyocyte membrane repolarization
Parent terms: is a regulation of cardiac muscle cell membrane repolarization
Regulates: regulates ventricular cardiac muscle cell membrane repolarization
